# Congenital Absence Of Vas Deferens

Organism: Homo sapiens
Source: Harmonizome dataset DisGeNET Gene-Disease Associations
Set type: disease
Association: gene-disease associations curated from genetic association studies
Measurement: genetic association by data aggregation from genome-wide association and other genetic association studies

Genes (10):
ABCB1, ABCC1, ADGRG2, AR, CFTR, HNF1B, HNF4A, MARCKSL1, TBC1D9, WLS

Link: https://www.disgenet.org/browser/0/1/0/C0266444
